Organism: Homo sapiens
Source: miEAA, miRTarBase mature

microRNAs (13):
hsa-miR-130b-5p, hsa-miR-150-5p, hsa-miR-183-5p, hsa-miR-216b-5p, hsa-miR-218-5p, hsa-miR-302b-5p, hsa-miR-302d-5p, hsa-miR-421, hsa-miR-425-5p, hsa-miR-4753-3p, hsa-miR-548b-3p, hsa-miR-549a-3p, hsa-miR-6814-5p

microRNA set: PPP2CB
